Organism: Homo sapiens
Source: miEAA, NPInter mature

microRNAs (165):
hsa-miR-556-3p, hsa-miR-551b-3p, hsa-miR-548u, hsa-miR-3148, hsa-miR-493-3p, hsa-miR-3182, hsa-miR-494-3p, hsa-miR-29a-3p, hsa-miR-549a-3p, hsa-miR-940, hsa-miR-1260b, hsa-miR-4320, hsa-miR-1321, hsa-miR-4307, hsa-miR-4292, hsa-miR-1306-3p, hsa-miR-128-3p, hsa-miR-587, hsa-miR-4270, hsa-miR-205-3p, hsa-miR-3065-3p, hsa-miR-3153, hsa-miR-196a-3p, hsa-miR-483-3p, hsa-miR-124-3p,
hsa-miR-188-3p, hsa-miR-335-3p, hsa-miR-548d-3p, hsa-miR-1914-3p, hsa-miR-3191-3p, hsa-miR-21-3p, hsa-miR-3184-5p, hsa-miR-656-3p, hsa-miR-3180-3p, hsa-miR-425-3p, hsa-miR-608, hsa-miR-423-3p, hsa-miR-514a-3p, hsa-miR-3183, hsa-miR-191-3p, hsa-miR-1238-3p, hsa-miR-2355-5p, hsa-miR-3133, hsa-miR-4274, hsa-miR-144-3p, hsa-miR-186-3p, hsa-miR-3179, hsa-miR-590-3p, hsa-miR-548p, hsa-miR-629-3p,
hsa-miR-1207-3p, hsa-miR-3199, hsa-miR-548o-3p, hsa-miR-759, hsa-miR-527, hsa-miR-1180-3p, hsa-miR-1252-5p, hsa-miR-362-3p, hsa-miR-603, hsa-miR-27b-3p, hsa-miR-103a-2-5p, hsa-miR-4268, hsa-miR-605-5p, hsa-miR-664a-3p, hsa-miR-506-3p, hsa-miR-641, hsa-miR-1915-3p, hsa-miR-570-3p, hsa-miR-624-3p, hsa-miR-548x-3p, hsa-miR-1260a, hsa-miR-129-2-3p, hsa-miR-329-3p, hsa-miR-3202, hsa-miR-518a-3p,
hsa-miR-4308, hsa-miR-514b-3p, hsa-miR-877-3p, hsa-miR-151a-3p, hsa-miR-4287, hsa-miR-875-3p, hsa-miR-4261, hsa-miR-1293, hsa-miR-1224-3p, hsa-miR-4326, hsa-miR-616-3p, hsa-miR-141-3p, hsa-miR-520a-3p, hsa-miR-4271, hsa-miR-1468-5p, hsa-miR-1279, hsa-miR-4279, hsa-miR-888-3p, hsa-miR-196b-3p, hsa-miR-4282, hsa-miR-331-3p, hsa-miR-631, hsa-miR-1206, hsa-miR-3145-3p, hsa-miR-218-1-3p,
hsa-miR-371a-3p, hsa-miR-486-3p, hsa-miR-1911-3p, hsa-miR-488-3p, hsa-miR-323b-3p, hsa-miR-532-3p, hsa-miR-3151-5p, hsa-miR-1237-3p, hsa-miR-1233-3p, hsa-miR-2116-3p, hsa-miR-374c-5p, hsa-miR-181a-3p, hsa-miR-891b, hsa-miR-1236-3p, hsa-miR-3121-3p, hsa-miR-670-3p, hsa-miR-19b-2-5p, hsa-miR-7-2-3p, hsa-miR-4290, hsa-miR-548c-3p, hsa-miR-525-3p, hsa-miR-16-2-3p, hsa-miR-942-5p, hsa-miR-1323, hsa-miR-495-3p,
hsa-miR-26b-3p, hsa-miR-370-3p, hsa-miR-1253, hsa-miR-548v, hsa-miR-433-3p, hsa-miR-589-3p, hsa-miR-130b-3p, hsa-miR-655-3p, hsa-miR-101-3p, hsa-miR-27a-3p, hsa-miR-615-3p, hsa-miR-7-1-3p, hsa-miR-1197, hsa-miR-610, hsa-miR-324-3p, hsa-miR-195-3p, hsa-miR-3120-3p, hsa-miR-379-3p, hsa-miR-211-5p, hsa-miR-1248, hsa-miR-646, hsa-miR-450b-3p, hsa-miR-373-3p, hsa-miR-642a-5p, hsa-miR-452-3p,
hsa-miR-3154, hsa-miR-1913, hsa-miR-4313, hsa-miR-337-3p, hsa-miR-361-3p, hsa-miR-183-3p, hsa-miR-516b-3p, hsa-miR-330-3p, hsa-miR-369-3p, hsa-miR-4291, hsa-miR-548n, hsa-miR-466, hsa-miR-625-3p, hsa-miR-1264, hsa-miR-92a-2-5p

microRNA set: BCL2L2-PABPN1
